Organism: Homo sapiens
Source: GenCC gene-disease validity submissions

Genes (1):
- GRIN1 (glutamate ionotropic receptor NMDA type subunit 1): moderate (autosomal recessive, Ambry Genetics); definitive (autosomal recessive, G2P) PMID:26350515 PMID:27164704

Disease: neurodevelopmental disorder with or without hyperkinetic movements and seizures, autosomal recessive
Identifier: MONDO:0060629
